osteoblast
Homo sapiens, Harmonizome dataset GeneRIF Biological Term Annotations

A cell from which bone develops; a bone-forming cell. (BRENDA Tissue and Enzyme Source Ontology, BTO_0001593)

Set type: biological term
Association: gene-biological term associations from literature-supported statements describing functions of genes
Measurement: association by literature curation

Genes (205):
ACVR1, ADA, ADIPOQ, AKT1, ANGPTL4, APLN, APP, ARRB1, ATF6, BAK1, BAX, BCL2L11, BGLAP, BGN, BMP2, BMP4, BMP6, BMP7, BMPR1B, CALCA, CAMK2A, CAMP, CBL, CCL3, CCN1,
CCN2, CCND1, CDH11, CDKN1B, CEBPB, CHD9, CHRDL2, COL1A1, CP, CSF3, CTNNB1, CTNNBIP1, CTSD, CXCL10, CYP11A1, CYP19A1, CYP27B1, DANCR, DCLK1, DKK1, DUSP1, DVL1, E2F1, ERBB3, ESR1,
ESR2, ESRRA, EWSR1, EZH2, FABP4, FGF2, FGF23, FGFR2, FHL2, FLI1, FLT4, FN1, FOXC2, FPR1, FTH1, FYN, FZD1, GALNT7, GDPD2, GFI1, GJA1, GPNMB, GREM1, HDAC3, HDAC7,
HHIPL2, HIF1A, HMOX1, HPSE, HSD11B1, HTRA1, ICAM1, IGF1, IGF1R, IGFBP5, IGFBP6, IL1B, IL3, IL6, INHBA, INSL3, IP6K1, IP6K2, IRS2, ITGA2, ITGA5, ITGA7, ITLN1, JUND, KCNK2,
KHDRBS1, KLK3, LEF1, LEP, LGALS9, LIF, LMNA, LOX, LRP1, LRP5, LRP6, LTBP1, LTF, LYN, MAPK1, MAPK3, MEN1, MIR141, MIR148A, MIR15B, MIR27A, MIR29A, MIR29B1, MIR29B2, MIR378A,
MIR764, MIR93, MMP13, MMP14, MMP2, MN1, MSX2, MYC, NBL1, NELL1, NFIL3, NFKB1, NGFR, NOG, NOTCH1, NPNT, NR2F2, OSTN, PDLIM7, PDZRN3, PHEX, PIK3CG, PKD1, PKIG, PLAT,
PPARG, PRKCB, PRKCD, PRL, PTEN, PTGS2, PTH, PTHLH, PTK2, RLN1, RORA, RSPO1, RUNX1, RUNX2, SATB2, SDC2, SDC4, SEMA3B, SFRP1, SIRT1, SLC40A1, SLIT2, SMAD1, SMAD3, SMOC1,
SMURF2, SNAI2, SOST, SP7, SRC, STMN2, STUB1, TGFB1, TGFB3, TGFBI, TGM2, THBS1, TIMP1, TLE3, TLR4, TNF, TNFRSF11B, TNFRSF1B, TNFSF11, TP53, TP53INP2, TP73, TSC22D3, TWIST1, TXNIP,
VEGFD, WNT10B, WNT3A, WNT5A, WWTR1
